Organism: Homo sapiens
Source: DISEASES (Jensen lab), knowledge channel; confidence from 1 to 5

Genes annotated directly (3):
- CTNNB1 (catenin beta 1): confidence 5, MedlinePlus
- ODAM (odontogenic, ameloblast associated): confidence 4, AmyCo
- APC (APC regulator of Wnt signaling pathway): confidence 5, MedlinePlus

Further genes annotated to more specific terms (1):
- VHL (von Hippel-Lindau tumor suppressor)

Term: musculoskeletal system benign neoplasm
An organ system benign neoplasm that is located in the muscular and skeletal organs.
Identifier: DOID:0060099
Parent terms: is a organ system benign neoplasm; is a Muscle Tissue Neoplasms
Child terms with annotated genes: connective tissue benign neoplasm (4)
